Gene set: Felodipine
Species: Homo sapiens
Database: Harmonizome dataset DrugBank Drug Targets
Description: The mixed (methyl, ethyl) diester of 4-(2,3-dichlorophenyl)-2,6-dimethyl-1,4-dihydropyridine-3,5-dicarboxylic acid. A calcium-channel blocker, it lowers blood pressure by reducing peripheral vascular resistance through a highly selective action on smooth muscle in arteriolar resistance vessels. It is used in the management of hypertension and angina pectoris. (Chemical Entities of Biological Interest Ontology, CHEBI_585948)
Link: http://www.drugbank.ca/drugs/DB01023
Set type: drug
Association: protein-drug associations by manual literature curation
Measurement: association by literature curation

Genes (15):
- CACNA1C (calcium voltage-gated channel subunit alpha1 C)
- CACNA1D (calcium voltage-gated channel subunit alpha1 D)
- CACNA1H (calcium voltage-gated channel subunit alpha1 H)
- CACNA1S (calcium voltage-gated channel subunit alpha1 S)
- CACNA2D1 (calcium voltage-gated channel auxiliary subunit alpha2delta 1)
- CACNA2D2 (calcium voltage-gated channel auxiliary subunit alpha2delta 2)
- CACNB2 (calcium voltage-gated channel auxiliary subunit beta 2)
- CALM1 (calmodulin 1)
- CYP3A5 (cytochrome P450 family 3 subfamily A member 5)
- CYP3A7 (cytochrome P450 family 3 subfamily A member 7)
- NR3C2 (nuclear receptor subfamily 3 group C member 2)
- PDE1A (phosphodiesterase 1A)
- PDE1B (phosphodiesterase 1B)
- TNNC1 (troponin C1, slow skeletal and cardiac type)
- TNNC2 (troponin C2, fast skeletal type)
